response to blue light (GO:0009637)
Homo sapiens, miEAA, GO Annotations indirect mature

microRNAs (19):
hsa-miR-1229-3p hsa-miR-183-5p hsa-miR-204-5p hsa-miR-211-5p hsa-miR-3074-5p hsa-miR-330-5p hsa-miR-335-5p hsa-miR-3667-3p hsa-miR-370-3p hsa-miR-3938 hsa-miR-4668-5p hsa-miR-4698 hsa-miR-4755-5p hsa-miR-5006-3p hsa-miR-548c-3p hsa-miR-551b-5p hsa-miR-623 hsa-miR-6893-3p hsa-miR-8063
